C16orf78 (Homo sapiens): relations recorded in curated interaction databases

C16orf78 interacts with APP (BioGRID) [PMID 21244100]; KIN (IntAct/BioGRID) [PMID 30021884]; SRPK1 (IntAct/BioGRID) [PMID 23602568]; SRPK2 (IntAct/BioGRID) [PMID 23602568].